Joubert syndrome 10
Xenopus laevis, Alliance of Genome Resources disease annotations

A Joubert syndrome that has material basis in X-linked recessive inheritance of mutation in the OFD1 gene on chromosome Xp22.2.

Identifier: DOID:0110981
Synonyms: JBTS10
Parent terms: is a Joubert syndrome; is a X-linked recessive disease; is a Muscle Hypotonia
Evidence codes: IEA electronic annotation

Associated genes (1):
- ofd1.L (oral-facial-digital syndrome 1 L homeolog): implicated via orthology, IEA based on OFD1 (Hsa)
